Organism: Homo sapiens
Source: Harmonizome
Statements describing functions of genes distilled from biomedical publications

GSK3B, MAPK1, MAPK3 (erkgsk3beta)
IGF1, IGFBP2 (cwcv)
TBPL1, TP63 (tlptap63)
F7, IL6, NPPB, TNNT2 (anticoagulated)
SCGB1A1, SFTPD (disinfection)
GPX1, MAPK14, PLA2G6, PNPLA6, PNPLA8, PRDX6 (ipla2)
HLA-B, IL17A (kir3dl2positive)
MOK, TLR4, VCAM1 (antirage)
CASK, CASKIN1 (caskin1; CASK interacting protein 1.  (NCBI Entrez Gene Database, 57524))
APOA4, APOA5 (tgraising)
CDH1, CTNNB1 (cdhectnnb)
PCM1, PIBF1 (cep90)
MPC1, MPC2 (mpc2; mitochondrial pyruvate carrier 2.  (NCBI Entrez Gene Database, 25874))
NEDD8, UBC (chbp)
MIR155, MIR200A, MIR200B, MIR21 (repetitively)
BRCA2, POLR2A, RAD51, RECQL5 (recql5; RecQ protein-like 5. The protein encoded by this gene is a helicase that is important for genome stability. The encoded protein also prevents aberrant homologous recombination by displacing RAD51 from ssDNA. Three transcript variants encoding different isoforms have been found for this gene. [provided by RefSeq, Jul 2011] (NCBI Entrez Gene Database, 9400))
CYP2B6, CYP2B7P (cyp2b629)
EGFR, EZH2, PIN1, SMAD2, SMAD3, SMURF2 (smurf2mediated)
HAX1, MST1, NEK2, SAV1, STK3 (hsav1)
ITGA2B, ITGB3 (rkefakfeeer)
HLA-B, HLA-DPB1 (hau)
PTCH1, TYR, TYRP1 (photoexposed)
ATG9A, TBC1D5 (atg9containing)
NAA30, NAA35 (natc)
CXCL8, FCGR2A (antiil8)
ADAM10, TSPAN12 (adam10dependent)
BRCA1, BRCA2 (rs2180341)
HLA-DRB3, NEWENTRY (dr3dq2)
CCL19, CTNNB1, DAAM1, SORBS2, TRIP10, WASF1 (cip4)
GTF2A1, KMT2A, TASP1 (taspase)

Collection: GeneRIF Biological Term Annotations
